# preterm delivery

Organism: Homo sapiens
Source: Harmonizome dataset GAD Gene-Disease Associations
Set type: disease
Association: gene-disease associations curated from genetic association studies
Measurement: genetic association by data aggregation from genome-wide association and other genetic association studies

The birth of a baby of less than 37 weeks of gestational age. (Human Phenotype Ontology, HP_0001622)

Genes (26):
NQO1, TNF, IL1B, CYP2D6, CD14, IL6, LTA, IL1A, HSPA4, GSTT1, TLR4, ALDH2, CYP1A1, NOD2, EPHX1, FAS, NAT2, PON2, PON1, IFNG, IL2, TLR2, MMP9, VEGFA, CYP2E1,
GSTM1
